Organism: Homo sapiens
Source: Harmonizome dataset HMDB Metabolites of Enzymes
Set type: metabolite
Association: protein-metabolite associations by manual literature curation
Measurement: association by literature curation

Genes (34):
- APOA1 (apolipoprotein A1)
- LIPG (lipase G, endothelial type)
- PNPLA4 (patatin like domain 4, phospholipase and triacylglycerol lipase)
- LIPF (lipase F, gastric type)
- LIPA (lipase A, lysosomal acid type)
- CPT2 (carnitine palmitoyltransferase 2)
- MOGAT1 (monoacylglycerol O-acyltransferase 1)
- DGAT2 (diacylglycerol O-acyltransferase 2)
- PLB1 (phospholipase B1)
- P4HB (prolyl 4-hydroxylase subunit beta)
- LIPE (lipase E, hormone sensitive type)
- MGLL (monoglyceride lipase)
- SLC27A1 (solute carrier family 27 member 1)
- LIPC (lipase C, hepatic type)
- CPT1B (carnitine palmitoyltransferase 1B)
- CES1 (carboxylesterase 1)
- APOA4 (apolipoprotein A4)
- PNLIPRP2 (pancreatic lipase related protein 2 (gene/pseudogene))
- PNLIP (pancreatic lipase)
- PNLIPRP1 (pancreatic lipase related protein 1)
- DGAT1 (diacylglycerol O-acyltransferase 1)
- APOB (apolipoprotein B)
- MOGAT2 (monoacylglycerol O-acyltransferase 2)
- PNPLA3 (patatin like domain 3, 1-acylglycerol-3-phosphate O-acyltransferase)
- APOC3 (apolipoprotein C3)
- APOE (apolipoprotein E)
- MOGAT3 (monoacylglycerol O-acyltransferase 3)
- MTTP (microsomal triglyceride transfer protein)
- APOA5 (apolipoprotein A5)
- LPL (lipoprotein lipase)
- CEL (carboxyl ester lipase)
- CETP (cholesteryl ester transfer protein)
- CPT1A (carnitine palmitoyltransferase 1A)
- CD36 (CD36 molecule (CD36 blood group))

Gene list: TG(18:2(9Z,12Z)/16:0/20:3n6)
Link: http://www.hmdb.ca/metabolites/HMDB52429
